# rhizomelic chondrodysplasia punctata type 1

Organism: Rattus norvegicus
Source: Rat Genome Database disease ontology annotations
Evidence codes: ISO sequence orthology; ISS sequence or structural similarity

A rhizomelic chondrodysplasia punctata that has material basis in autosomal recessive inheritance of homozygous or compound heterozygous mutation in the PEX7 gene on chromosome 6q23.3.

Genes annotated directly (1):
- Pex7 (peroxisomal biogenesis factor 7): ISO from OMIM; ISO from ClinVar PMID:10083738; ISO from CTD PMID:11781871; 2 more

Identifier: DOID:0110851
Synonyms: CDPR; Chondrodystrophia calcificans punctata; PBD9; Peroxisome Biogenesis Disorder 9; RCDP1
Parent terms: is a rhizomelic chondrodysplasia punctata
